# 16168083-Table1

Organism: Homo sapiens
Source: Harmonizome dataset GeneSigDB Published Gene Signatures
Set type: PubMedID
Association: gene-PubMedID associations by PubMedID of publication reporting gene signature
Measurement: association by data aggregation

Genes (51):
CREB3L1, TNFRSF11B, MATN3, ADIPOQ, AKR1B10, ACP5, ANKH, OMD, SNAP25, PLIN1, CD36, GRM1, IBSP, NINJ2, KRT19, COL9A1, BCL11A, TCF3, TLE1, MAPT, ADGRL1, SLF2, TBXT, LPL, AP3B2,
GRIA3, HOPX, PRKCB, IL17B, MMP3, GPD1, SLC26A4, CHRNA1, CRABP1, CBX5, PPARG, RAPSN, CACNA2D3, COL9A2, ACACB, COL3A1, ABAT, COL11A2, BCOR, MATN1, SEC24D, DMP1, FGFR4, CALCB, VSNL1,
ITK

Study: PMID:16168083
Link: http://genesigdb.org/genesigdb/signaturedetail.jsp?signatureId=16168083-Table1
